PMC11021430__F6
Homo sapiens, Harmonizome dataset PFOCR Pathway Figure Associations 2024

Representative scheme illustrating regulatory mechanisms of PTEN in RPCs (Pathway Figure Optical Character Recognition, )

Study: PMC11021430
Link: https://pfocr.wikipathways.org/figures/PMC11021430__F6.html
Set type: pathway
Association: protein-pathway associations extracted from figures in published literature
Measurement: association by literature curation

Genes (20):
- CTNNB1 (catenin beta 1)
- EGR1 (early growth response 1)
- FGF2 (fibroblast growth factor 2)
- HES1 (hes family bHLH transcription factor 1)
- HES5 (hes family bHLH transcription factor 5)
- IGF1 (insulin like growth factor 1)
- IRS1 (insulin receptor substrate 1)
- KLF4 (KLF transcription factor 4)
- MTOR (mechanistic target of rapamycin kinase)
- PAX6 (paired box 6)
- PTCH1 (patched 1)
- PTEN (phosphatase and tensin homolog)
- RHEB (Ras homolog, mTORC1 binding)
- SAG (S-antigen visual arrestin)
- SHH (sonic hedgehog signaling molecule)
- SMAD2 (SMAD family member 2)
- SMO (smoothened, frizzled class receptor)
- SUFU (SUFU negative regulator of hedgehog signaling)
- TSC1 (TSC complex subunit 1)
- TSC2 (TSC complex subunit 2)
